regulation of intestinal lipid absorption
Mus musculus, Gene Ontology annotations

Any process that modulates the frequency, rate or extent of intestinal lipid absorption.

Identifier: GO:1904729
Parent terms: is a regulation of intestinal absorption
Regulates: regulates intestinal lipid absorption
Child terms with annotated genes: regulation of intestinal cholesterol absorption (10); negative regulation of intestinal lipid absorption (2); positive regulation of intestinal lipid absorption (5)
Aspect: biological process
Evidence codes: IMP mutant phenotype; ISO sequence orthology

Genes annotated directly (4):
- Cldn15 (claudin 15): involved in, IMP PMID:23089202
- Cldn2 (claudin 2): involved in, IMP PMID:23089202
- Dgat1 (diacylglycerol O-acyltransferase 1): involved in, ISO
- Enpp7 (ectonucleotide pyrophosphatase/phosphodiesterase 7): involved in, IMP PMID:21177474

Further genes annotated to more specific terms (10):
- Abcg5 (ATP binding cassette subfamily G member 5)
- Abcg8 (ATP binding cassette subfamily G member 8)
- Apoa1 (apolipoprotein A-I)
- Apoa2 (apolipoprotein A-II)
- Apoa4 (apolipoprotein A-IV)
- Cyp8b1 (cytochrome P450, family 8, subfamily b, polypeptide 1)
- Lep (leptin)
- Lpcat3 (lysophosphatidylcholine acyltransferase 3)
- Prap1 (proline-rich acidic protein 1)
- Soat2 (sterol O-acyltransferase 2)
